Gene set: MP:0009883 palatal shelf hypoplasia
Species: Mus musculus
Database: Enrichr library MGI Mammalian Phenotype 2017
Set type: genes associated with a phenotype

Genes (10):
- Bmp7 (bone morphogenetic protein 7)
- Hand2 (heart and neural crest derivatives expressed 2)
- Ift140 (intraflagellar transport 140)
- Inpp5e (inositol polyphosphate-5-phosphatase E)
- Msx1 (msh homeobox 1)
- Pbx1 (pre B cell leukemia homeobox 1)
- Ptch1 (patched 1)
- Sim2 (single-minded family bHLH transcription factor 2)
- Tbx2 (T-box 2)
- Tmem107 (transmembrane protein 107)
